Organism: Macaca mulatta
Source: Gene Ontology annotations
Aspect: cellular component
Evidence codes: IBA biological aspect of ancestor; IEA electronic annotation

Genes annotated directly (3):
- BOP1 (BOP1 ribosomal biogenesis factor): part of, IEA; IBA
- PES1 (pescadillo ribosomal biogenesis factor 1): part of, IEA; IBA
- WDR12 (WD repeat domain 12): part of, IEA; IBA

GO term: PeBoW complex
A protein complex that is involved in coordinating ribosome biogenesis with cell cycle progression. In human, it is composed of Pes1, Bop1, and WDR12; in Saccharomyces the proteins are known as Nop7p, Erb1 and Ytm1 respectively.
Identifier: GO:0070545
Parent terms: is a nuclear protein-containing complex; part of nucleolus; part of 90S preribosome
